Gene list: Atopic Rhinitis
Species: Homo sapiens
Database: Harmonizome dataset DisGeNET Gene-Disease Associations
Link: https://www.disgenet.org/browser/0/1/0/C0002103
Set type: disease
Association: gene-disease associations curated from genetic association studies
Measurement: genetic association by data aggregation from genome-wide association and other genetic association studies

Genes (13):
- BCL2 (BCL2 apoptosis regulator)
- CCL11 (C-C motif chemokine ligand 11)
- CCL2 (C-C motif chemokine ligand 2)
- CCR2 (C-C motif chemokine receptor 2)
- IFNG (interferon gamma)
- IL2 (interleukin 2)
- IL4 (interleukin 4)
- IL5 (interleukin 5)
- LBR (lamin B receptor)
- MUC5AC (mucin 5AC, oligomeric mucus/gel-forming)
- PRKG1 (protein kinase cGMP-dependent 1)
- TACR1 (tachykinin receptor 1)
- TGFB1 (transforming growth factor beta 1)
